Disease: nuclear type mitochondrial complex I deficiency 6
Species: Danio rerio
Database: Alliance of Genome Resources disease annotations
Description: A nuclear type mitochondrial complex I deficiency that has material basis in homozygous or compound heterozygous mutation in the NDUFS2 gene on chromosome 1q23.
Identifier: DOID:0112066
Synonyms: MC1DN6
Parent terms: is a autosomal recessive disease; is a nuclear type mitochondrial complex I deficiency
Evidence codes: IEA electronic annotation

Associated genes (1):
- ndufs2 (NADH:ubiquinone oxidoreductase core subunit S2): implicated via orthology, IEA based on NDUFS2 (Hsa)
